GO term: exonuclease activity
Species: Candida parapsilosis CDC317
Database: Gene Ontology annotations
Description: Catalysis of the hydrolysis of ester linkages within nucleic acids by removing nucleotide residues from the 3' or 5' end.
Identifier: GO:0004527
Parent terms: is a nuclease activity; is a hydrolase activity, acting on ester bonds
Child terms with annotated genes: phosphodiesterase I activity (1); DNA exonuclease activity (3); RNA exonuclease activity (6); 3'-5' exonuclease activity (5); 5'-3' exonuclease activity (3)
Aspect: molecular function
Evidence codes: IEA electronic annotation

Genes annotated directly: enables, IEA (5):
RAT1, CPAR2_208210, CPAR2_700690, KEM1, REX3

Further genes annotated to more specific terms (10):
- CPAR2_206930 (decapping nuclease)
- CPAR2_700760 (exosome catalytic subunit)
- CCR4 (CCR4-NOT core exoribonuclease subunit)
- RRP6 (exosome nuclease subunit)
- APN2 (DNA-(apurinic or apyrimidinic site) lyase)
- MRE11 (MRX complex nuclease subunit)
- EXO1 (Rad2 family nuclease)
- CPAR2_703690 (ATP-dependent RNA helicase)
- POP2 (CCR4-NOT core DEDD family RNase subunit)
- CPAR2_204230 (multifunctional nuclease)
